Organism: Homo sapiens
Source: MSigDB 2026.2.Hs, GO molecular function

Members (5):
- ATL3 (atlastin GTPase 3)
- OPA1 (OPA1 mitochondrial dynamin like GTPase)
- ATL2 (atlastin GTPase 2)
- ATL1 (atlastin GTPase 1)
- ANXA7 (annexin A7)

Gene list: GOMF_GTPASE_DEPENDENT_FUSOGENIC_ACTIVITY
GTPase-dependent fusogenic activity
Exact source: GO:0140523
